Organism: Bos taurus
Source: Gene Ontology annotations
Aspect: biological process
Evidence codes: IEA electronic annotation

Genes annotated directly (1):
- OTUD4 (OTU deubiquitinase 4): involved in, IEA

Further genes annotated to more specific terms (2):
- UBXN1 (UBX domain protein 1)
- PARK7 (Parkinsonism associated deglycase)

GO term: regulation of protein K48-linked deubiquitination
Any process that modulates the frequency, rate or extent of protein K48-linked deubiquitination.
Identifier: GO:1903093
Parent terms: is a regulation of protein deubiquitination
Regulates: regulates protein K48-linked deubiquitination
Child terms with annotated genes: negative regulation of protein K48-linked deubiquitination (2)
